# ADP transmembrane transporter activity

Organism: Homo sapiens
Source: Harmonizome dataset GO Molecular Function Annotations 2025
Set type: molecular function
Association: gene-molecular function associations from curated gene annotations
Measurement: association by literature curation

Catalysis of the transfer of ADP, adenosine diphosphate, from one side of a membrane to the other. (Gene Ontology, GO_0015217)

Genes (10):
- SLC25A17 (solute carrier family 25 member 17)
- SLC25A6 (solute carrier family 25 member 6)
- SLC35B1 (solute carrier family 35 member B1)
- SLC25A5 (solute carrier family 25 member 5)
- SLC25A41 (solute carrier family 25 member 41)
- SLC17A9 (solute carrier family 17 member 9)
- SLC25A23 (solute carrier family 25 member 23)
- SLC25A42 (solute carrier family 25 member 42)
- SLC25A4 (solute carrier family 25 member 4)
- SLC25A24 (solute carrier family 25 member 24)

Link: http://amigo.geneontology.org/amigo/term/GO:0015217
